Organism: Homo sapiens
Source: Probes & Drugs

Targets (8):
- AMPC: biochemical pActivity 5.3
- TP53 (tumor protein p53): biochemical pActivity 4.45
- ALDH3A1 (aldehyde dehydrogenase 3 family member A1): biochemical pActivity 4.93
- HTT (huntingtin): biochemical pActivity 4.45
- MAPT (microtubule associated protein tau): biochemical pActivity 5.0
- RORC (RAR related orphan receptor C): biochemical pActivity 5.4
- ALDH1A1 (aldehyde dehydrogenase 1 family member A1): biochemical pActivity 6.35
- TGR: biochemical pActivity 5.8

Compound: PD242046
